Organism: Mus musculus
Source: Alliance of Genome Resources curated wild-type expression (part 8 of 11)
Aspect: anatomical structure
Further genes annotated only to more specific terms: 519

Genes expressed here, continued:
- Ntrk3: (TS21, RNA in situ) PMID:8223273; (TS28, RNA in situ) PMID:16602821; 11 more
- Nts: (TS23, RNA in situ) PMID:16602821; (TS28, RNA in situ) PMID:16602821
- Ntsr1: (TS28, RT-PCR); (TS23, RNA in situ) PMID:16602821; 1 more
- Nub1: (TS28, knock-in reporter) PMID:24194600
- Nudc: (TS22, RNA in situ) PMID:14681479
- Nudt13: (TS28, knock-in reporter) PMID:24194600
- Nudt14: (TS28, knock-in reporter) PMID:24194600
- Nudt2: (TS22, RNA in situ) PMID:14681479
- Nudt21: (TS23, RNA in situ) PMID:16602821; (TS22, RNA in situ) PMID:14681479; 1 more
- Nudt5: (TS28, knock-in reporter) PMID:24194600
- Nudt9: (TS23, RNA in situ) PMID:16602821; (TS28, RNA in situ) PMID:16602821
- Nuf2: (TS22, RNA in situ) PMID:14681479
- Numb (NUMB endocytic adaptor protein): (TS28, western) PMID:11922143; (TS23, RNA in situ) PMID:16602821; 1 more
- Numbl: (TS28, RNA in situ) PMID:16602821; (TS23, RNA in situ) PMID:16602821
- Nup133: (TS28, knock-in reporter) PMID:24194600
- Nup35 (nucleoporin 35): (TS28, RT-PCR) PMID:27163549
- Nup37: (TS28, knock-in reporter) PMID:24194600
- Nup50: (TS23, RNA in situ) PMID:16602821; (TS28, western) PMID:10891500; 1 more
- Nup62 (nucleoporin 62): (TS28, knock-in reporter) PMID:24194600
- Nutf2: (TS23, RNA in situ) PMID:21267068
- Nwd1: (TS28, western) PMID:30004576
- Nwd2: (TS28, RNA in situ) PMID:36341976
- Nxf2: (TS28, RT-PCR) PMID:23675524; (TS28, RT-PCR) PMID:11566096
- Nxf7: (TS28, RT-PCR) PMID:11566096; (TS28, RT-PCR) PMID:23675524
- Nxn: (TS28, knock-in reporter) PMID:24194600
- Nyap1: (TS23, RNA in situ) PMID:21267068
- Oasl2 (2'-5' oligoadenylate synthetase-like 2): (TS23, RNA in situ) PMID:16602821; (TS28, RNA in situ) PMID:16602821
- Oat: (TS22, RNA in situ) PMID:14681479
- Oaz1: (TS28, RT-PCR)
- Ocln: (TS22, RNA in situ) PMID:14681479; (TS28, RT-PCR)
- Odc1: (TS28, knock-in reporter) PMID:24194600; (TS28, RNA in situ) PMID:16602821; 2 more
- Ofd1: (TS28, RNA in situ) PMID:11179005
- Ogdh: (TS28, RNA in situ) PMID:16901643; (TS28, RT-PCR) PMID:16901643; 5 more
- Ogt: (TS22, RNA in situ) PMID:14681479
- Oip5os1: (TS28, RT-PCR) PMID:29887379
- Olfm1: (TS23, RNA in situ) PMID:16602821; (TS28, RNA in situ) PMID:16602821
- Olig1: (TS27, RNA in situ) PMID:15618518; (TS22, RNA in situ) PMID:21440680; 2 more
- Olig2: (TS21, immunohistochemistry) PMID:24594479; (TS27, RNA in situ) PMID:15618518; 4 more
- Omg (oligodendrocyte myelin glycoprotein): (TS28, immunohistochemistry) PMID:19892785
- Omp: (TS28, RNA in situ) PMID:16602821; (TS23, RNA in situ) PMID:16602821
- Onecut1: (TS27, RT-PCR) PMID:23669529
- Onecut2: (TS23, RNA in situ) PMID:12971999
- Onecut3: (TS22, RNA in situ) PMID:14681479
- Oosp2: (TS28, RNA in situ) PMID:16602821; (TS23, RNA in situ) PMID:16602821
- Opalin: (TS26, RT-PCR) PMID:18490449; (TS26, RT-PCR) PMID:18603407; 5 more
- Ophn1 (oligophrenin 1): (TS23, RNA in situ) PMID:16602821; (TS28, RNA in situ) PMID:16602821
- Opn1sw: (TS28, RT-PCR)
- Oprd1: (TS28, RNA in situ) PMID:15226823; (TS28, RT-PCR)
- Oprk1: (TS28, RT-PCR)
- Oprl1: (TS28, RT-PCR)
- Oprm1: (TS28, RT-PCR) PMID:32381649
- Optn: (TS22, RNA in situ) PMID:17953485; (TS22, RNA in situ) PMID:14681479
- Or1e21: (TS28, RNA in situ) PMID:16602821; (TS23, RNA in situ) PMID:16602821
- Or2y7: (TS23, RNA in situ) PMID:16602821; (TS28, RNA in situ) PMID:16602821
- Or8b39: (TS28, RNA in situ) PMID:16602821; (TS23, RNA in situ) PMID:16602821
- Orai1: (TS28, knock-in reporter) PMID:24194600
- Os9: (TS22, RNA in situ) PMID:14681479
- Osbp: (TS28, RNA in situ) PMID:15226823
- Osbpl1a: (TS28, RNA in situ) PMID:16602821; (TS23, RNA in situ) PMID:16602821
- Osbpl6: (TS28, western) PMID:30028970
- Osr1: (TS27, RNA in situ) PMID:15618518
- Osr2 (odd-skipped related 2): (TS27, RNA in situ) PMID:15618518
- Ostf1 (osteoclast stimulating factor 1): (TS28, western) PMID:28936620
- Ostm1: (TS27, RNA in situ) PMID:12627228; (TS28, RNA in situ) PMID:12627228
- Otp: (TS28, knock-in reporter) PMID:24194600
- Otub1: (TS28, knock-in reporter) PMID:24194600
- Otud4 (OTU domain containing 4): (TS28, knock-in reporter) PMID:24194600
- Otud6b: (TS28, knock-in reporter) PMID:24194600
- Otx1: (TS28, RNA in situ) PMID:16602821; (TS22, RNA in situ) PMID:19936203; 1 more
- Otx2 (orthodenticle homeobox 2): (TS27, RNA in situ) PMID:15618518; (TS24, RNA in situ) PMID:15226823; 12 more
- Ovol1: (TS28, knock-in reporter) PMID:24194600
- Oxr1: (TS28, RNA in situ) PMID:26668325; (TS28, RT-PCR) PMID:26668325
- P2rx4: (TS28, RNA in situ) PMID:16602821; (TS23, RNA in situ) PMID:16602821
- P2ry1: (TS28, RT-PCR)
- P3h4: (TS22, RNA in situ) PMID:14681479
- Pabir2: (TS28, RNA in situ) PMID:16602821; (TS23, RNA in situ) PMID:16602821
- Pabpc1 (poly(A) binding protein, cytoplasmic 1): (TS28, RT-PCR) PMID:37704377; (TS28, western) PMID:37704377
- Pabpc1l2b: (TS28, RT-PCR) PMID:37704377; (TS28, western) PMID:37704377
- Pabpn1: (TS23, RNA in situ) PMID:16602821; (TS28, RNA in situ) PMID:16602821
- Pacsin1: (TS23, RNA in situ) PMID:16602821; (TS28, RNA in situ) PMID:16602821
- Pacsin3: (TS28, RNA in situ) PMID:16602821; (TS23, RNA in situ) PMID:16602821
- Padi2: (TS28, western) PMID:19830834; (TS28, RT-PCR) PMID:19830834
- Pafah1b1: (TS28, RNA in situ) PMID:16602821; (TS22, RT-PCR) PMID:22522921; 7 more
- Pafah1b2: (TS28, RT-PCR); (TS28, RT-PCR) PMID:22522921; 6 more
- Pafah1b3: (TS25, RNA in situ) PMID:22522921; (TS22, RNA in situ) PMID:14681479; 8 more
- Pag1: (TS28, RNA in situ) PMID:21915273
- Pak1: (TS27, western) PMID:12950086; (TS28, northern) PMID:10352232; 4 more
- Pak3: (TS28, northern) PMID:10352232
- Pak4: (TS22, RNA in situ) PMID:14681479
- Pak5: (TS28, RNA in situ) PMID:14517284
- Pak6: (TS28, RNA in situ) PMID:16602821; (TS23, RNA in situ) PMID:16602821
- Pakap: (TS27, RT-PCR) PMID:15969763
- Palb2: (TS28, knock-in reporter) PMID:24194600
- Palm: (TS27, RT-PCR) PMID:15969763
- Palmd: (TS27, RT-PCR) PMID:15969763
- Pals1: (TS23, western) PMID:31586559
- Pank3: (TS28, knock-in reporter) PMID:24194600
- Pank4: (TS22, RNA in situ) PMID:14681479
- Panx2: (TS28, knock-in reporter) PMID:24194600
- Paox: (TS28, RNA in situ) PMID:16602821; (TS23, RNA in situ) PMID:16602821
- Papola: (TS22, RNA in situ) PMID:14681479
- Paqr7: (TS28, knock-in reporter) PMID:24194600
- Pard3: (TS28, knock-in reporter) PMID:24194600
- Pard6a: (TS28, knock-in reporter) PMID:24194600
- Parg: (TS28, knock-in reporter) PMID:24194600
- Park7: (TS28, RNA in situ) PMID:16602821; (TS23, RNA in situ) PMID:16602821
- Parp1: (TS27, western) PMID:34942119; (TS22, RNA in situ) PMID:18069692; 2 more
- Parp11: (TS28, knock-in reporter) PMID:24194600
- Parp16: (TS28, knock-in reporter) PMID:24194600
- Parp2: (TS28, RNA in situ) PMID:16602821; (TS23, RNA in situ) PMID:16602821
- Parp8 (poly (ADP-ribose) polymerase family, member 8): (TS28, knock-in reporter) PMID:24194600
- Parp9: (TS23, RNA in situ) PMID:16602821; (TS28, RNA in situ) PMID:16602821
- Parva: (TS22, RNA in situ) PMID:14681479
- Parvb (parvin, beta): (TS22, RNA in situ) PMID:14681479
- Patz1: (TS28, RT-PCR) PMID:33898458; (TS25, RT-PCR) PMID:33898458; 2 more
- Pax2: (TS26, RNA in situ) PMID:21945624; (TS21, RNA in situ) PMID:18498101; 8 more
- Pax3: (TS27, RNA in situ) PMID:15618518; (TS22, RNA in situ) PMID:21440680
- Pax6: (TS22, RNA in situ) PMID:21440680; (TS22, RNA in situ) PMID:17953485; 20 more
- Pax7: (TS22, RNA in situ) PMID:14681479; (TS22, RNA in situ) PMID:17953485
- Paxbp1: (TS22, RNA in situ) PMID:14681479; (TS22, RNA in situ) PMID:12466854
- Pbk: (TS22, RNA in situ) PMID:14681479; (TS28, RNA in situ) PMID:15226823
- Pbx1: (TS27, RNA in situ) PMID:15618518
- Pbx3: (TS21, RNA in situ) PMID:16434237; (TS27, RNA in situ) PMID:15618518; 1 more
- Pcbp3: (TS22, RNA in situ) PMID:12466854; (TS22, RNA in situ) PMID:14681479
- Pcca: (TS28, RNA in situ) PMID:15226823; (TS22, RNA in situ) PMID:14681479
- Pccb: (TS28, knock-in reporter) PMID:24194600
- Pcdh10: (TS24, immunohistochemistry) PMID:28542916; (TS25, immunohistochemistry) PMID:28542916; 10 more
- Pcdh12: (TS28, RNA in situ) PMID:16602821; (TS23, RNA in situ) PMID:16602821
- Pcdh15: (TS22, RNA in situ) PMID:11429292
- Pcdh17: (TS22, RNA in situ) PMID:14681479
- Pcdh18: (TS28, knock-in reporter) PMID:24194600; (TS27, RNA in situ) PMID:11716507
- Pcdh7: (TS28, RNA in situ) PMID:29548751
- Pcdh9: (TS22, RNA in situ) PMID:14681479; (TS28, knock-in reporter) PMID:24194600
- Pcdha: (TS22, RNA in situ) PMID:14681479
- Pcdha10 (protocadherin alpha 10): (TS28, RNA in situ) PMID:9655502
- Pcdha11: (TS28, RNA in situ) PMID:9655502
- Pcdha12: (TS28, RNA in situ) PMID:9655502
- Pcdha4: (TS28, RNA in situ) PMID:9655502; (TS28, northern) PMID:9655502
- Pcdha5: (TS28, RNA in situ) PMID:9655502
- Pcdha6 (protocadherin alpha 6): (TS28, RNA in situ) PMID:9655502
- Pcdha7: (TS28, RNA in situ) PMID:9655502
- Pcdha9: (TS28, RNA in situ) PMID:9655502
- Pcdhb: (TS28, RT-PCR) PMID:22969705; (TS28, RNA in situ) PMID:22969705
- Pcdhb1: (TS28, RT-PCR) PMID:18279309
- Pcdhb11 (protocadherin beta 11): (TS28, RT-PCR) PMID:18279309
- Pcdhb13: (TS28, RT-PCR) PMID:18279309
- Pcdhb15: (TS28, RNA in situ) PMID:22969705
- Pcdhb16: (TS28, immunohistochemistry) PMID:18279309; (TS28, RT-PCR) PMID:18279309
- Pcdhb19: (TS28, RT-PCR) PMID:18279309
- Pcdhb22: (TS28, RT-PCR) PMID:18279309
- Pcdhb3: (TS28, RT-PCR) PMID:18279309
- Pcdhb5: (TS28, RT-PCR) PMID:18279309
- Pcdhb7: (TS28, RT-PCR) PMID:18279309
- Pcdhb8: (TS28, RT-PCR) PMID:18279309
- Pcdhb9: (TS28, RT-PCR) PMID:18279309
- Pcdhg: (TS22, RNA in situ) PMID:14681479
- Pcdhga1: (TS28, immunohistochemistry) PMID:15964765
- Pcdhga12: (TS28, RNA in situ) PMID:10403819; (TS26, RNA in situ) PMID:10403819
- Pcdhgb1: (TS28, western) PMID:15581637
- Pcdhgb4: (TS28, immunohistochemistry) PMID:15964765
- Pcdhgc3: (TS28, immunohistochemistry) PMID:15964765
- Pcdhgc5: (TS28, RNA in situ) PMID:15964765
- Pcgf1: (TS28, knock-in reporter) PMID:24194600
- Pcgf2: (TS26, RNA in situ) PMID:16786585; (TS28, RNase protection) PMID:8625838; 1 more
- Pcid2: (TS28, RNA in situ) PMID:15226823
- Pck2: (TS22, RNA in situ) PMID:14681479
- Pclo (piccolo (presynaptic cytomatrix protein)): (TS28, RNA in situ) PMID:16602821; (TS23, RNA in situ) PMID:16602821
- Pcmtd2: (TS28, RNA in situ) PMID:15226823
- Pcna: (TS28, RNA in situ) PMID:10891596; (TS22, immunohistochemistry) PMID:25050931; 3 more
- Pcnx3: (TS28, knock-in reporter) PMID:24194600
- Pcp2: (TS26, RNA in situ) PMID:8789437; (TS28, RNA in situ) PMID:16602821; 1 more
- Pcp4: (TS25, RNA in situ) PMID:12609609; (TS22, RNA in situ) PMID:12466854; 5 more
- Pcp4l1: (TS28, RNA in situ) PMID:15053978; (TS28, knock-in reporter) PMID:24194600
- Pcsk1n: (TS22, RNA in situ) PMID:14681479
- Pcsk5: (TS28, RT-PCR) PMID:16354705
- Pcsk9: (TS28, RNA in situ) PMID:12552133; (TS25, RNA in situ) PMID:12552133; 2 more
- Pcx: (TS28, knock-in reporter) PMID:24194600; (TS22, RNA in situ) PMID:14681479
- Pcyt1a: (TS28, RNA in situ) PMID:16602821; (TS23, RNA in situ) PMID:16602821; 1 more
- Pcyt1b: (TS22, RNA in situ) PMID:14681479; (TS28, RNA in situ) PMID:16602821; 1 more
- Pcyt2: (TS22, RNA in situ) PMID:14681479
- Pde10a: (TS23, RNA in situ) PMID:21267068
- Pde12: (TS28, knock-in reporter) PMID:24194600
- Pde1b (phosphodiesterase 1B, Ca2+-calmodulin dependent): (TS22, RNA in situ) PMID:17953485; (TS22, RNA in situ) PMID:14681479; 2 more
- Pde1c: (TS23, RNA in situ) PMID:16602821; (TS28, RT-PCR); 3 more
- Pde2a: (TS22, RNA in situ) PMID:21440680
- Pde4a: (TS22, RNA in situ) PMID:14681479
- Pde4b: (TS22, RNA in situ) PMID:14681479
- Pde4c: (TS28, knock-in reporter) PMID:24194600
- Pde4d: (TS23, RNA in situ) PMID:24220334; (TS22, RNA in situ) PMID:14681479
- Pde4dip: (TS22, RNA in situ) PMID:14681479
- Pde5a: (TS22, RNA in situ) PMID:14681479
- Pde6d (phosphodiesterase 6D, cGMP-specific, rod, delta): (TS22, RNA in situ) PMID:14681479
- Pde7a: (TS22, RNA in situ) PMID:14681479
- Pde7b: (TS28, RNA in situ) PMID:16602821; (TS23, RNA in situ) PMID:16602821
- Pde8a: (TS28, knock-in reporter) PMID:24194600
- Pde8b: (TS22, RNA in situ) PMID:14681479
- Pde9a: (TS22, RNA in situ) PMID:14681479
- Pdgfa: (TS28, RT-PCR)
- Pdgfc: (TS22, RNA in situ) PMID:21440680; (TS24, knock-in reporter) PMID:35876806; 3 more
- Pdgfra (platelet derived growth factor receptor, alpha polypeptide): (TS28, immunohistochemistry) PMID:29507409; (TS26, immunohistochemistry) PMID:29507409; 9 more
- Pdgfrb: (TS28, knock-in reporter) PMID:24194600
- Pdha1: (TS26, immunohistochemistry) PMID:7510589; (TS22, RNA in situ) PMID:14681479
- Pdha2 (pyruvate dehydrogenase E1 alpha 2): (TS22, RNA in situ) PMID:14681479
- Pdia3: (TS28, RT-PCR)
- Pdk1: (TS22, RNA in situ) PMID:14681479
- Pdk3: (TS22, RNA in situ) PMID:14681479
- Pdlim1: (TS21, RT-PCR) PMID:28560839
- Pdlim3: (TS27, RNA in situ) PMID:15618518
- Pdpk1: (TS23, RNA in situ) PMID:16602821; (TS28, RNA in situ) PMID:16602821
- Pdpn: (TS28, knock-in reporter) PMID:24194600; (TS23, RNA in situ) PMID:16602821; 1 more
- Pds5b: (TS22, RNA in situ) PMID:14681479
- Pdss2: (TS28, knock-in reporter) PMID:24194600
- Pdxdc1: (TS23, RNA in situ) PMID:16602821; (TS28, RNA in situ) PMID:16602821
- Pdxk: (TS22, RNA in situ) PMID:14681479
- Pdxp: (TS22, RNA in situ) PMID:14681479
- Pdyn: (TS23, RNA in situ) PMID:16602821
- Pdzd8: (TS28, knock-in reporter) PMID:24194600
- Pdzk1ip1: (TS28, RNA in situ) PMID:16602821; (TS23, RNA in situ) PMID:16602821
- Pea15a: (TS28, western) PMID:7861130
- Pecam1: (TS23, RNA in situ) PMID:16602821; (TS28, RNA in situ) PMID:16602821; 2 more
- Peg12: (TS23, RNA in situ) PMID:21267068; (TS27, RT-PCR) PMID:11779183
- Peg3: (TS28, northern) PMID:9060410; (TS28, RT-PCR) PMID:8563758; 1 more
- Peli1: (TS28, knock-in reporter) PMID:24194600
- Peli3: (TS28, knock-in reporter) PMID:24194600
- Pemt (phosphatidylethanolamine N-methyltransferase): (TS28, RNA in situ) PMID:16602821; (TS23, RNA in situ) PMID:16602821
- Penk: (TS22, RNA in situ) PMID:14681479; (TS28, RT-PCR); 2 more
- Pepd: (TS28, RT-PCR)
- Per1: (TS28, RNA in situ) PMID:16602821; (TS28, western) PMID:41501308; 1 more
- Per2: (TS28, RNA in situ) PMID:16602821; (TS22, RNA in situ) PMID:14681479; 1 more
- Pes1 (pescadillo ribosomal biogenesis factor 1): (TS28, knock-in reporter) PMID:24194600
- Pex14: (TS22, RNA in situ) PMID:14681479
- Pex2 (peroxisomal biogenesis factor 2): (TS28, RT-PCR) PMID:15044550
- Pex26: (TS28, knock-in reporter) PMID:24194600
- Pex5: (TS23, RNA in situ) PMID:21267068
- Pfdn5: (TS28, knock-in reporter) PMID:24194600
- Pfdn6: (TS28, knock-in reporter) PMID:24194600
- Pfkfb4: (TS23, RNA in situ) PMID:16602821; (TS28, knock-in reporter) PMID:24194600; 2 more
- Pfkl: (TS22, RNA in situ) PMID:17626619; (TS22, RNA in situ) PMID:14681479
- Pfkm: (TS22, RNA in situ) PMID:17626619
- Pfkp: (TS22, RNA in situ) PMID:17626619; (TS22, RNA in situ) PMID:14681479
- Pgam1: (TS22, RNA in situ) PMID:17626619; (TS22, RNA in situ) PMID:14681479
- Pgam2: (TS22, RNA in situ) PMID:14681479; (TS22, RNA in situ) PMID:17626619
- Pgbd5: (TS22, RNA in situ) PMID:24180413
- Pgf: (TS26, immunohistochemistry) PMID:26646502; (TS24, immunohistochemistry) PMID:26646502
- Pgghg: (TS22, RNA in situ) PMID:14681479; (TS28, RNA in situ) PMID:15226823
- Pgk1: (TS22, RNA in situ) PMID:14681479; (TS22, RNA in situ) PMID:17626619; 3 more
- Pgls: (TS28, RT-PCR) PMID:15018818; (TS26, RT-PCR) PMID:15018818
- Pgm2l1: (TS22, RNA in situ) PMID:14681479
- Pgrmc1: (TS22, RNA in situ) PMID:14681479
- Phactr1 (phosphatase and actin regulator 1): (TS28, western) PMID:28803787; (TS27, RNA in situ) PMID:22766235; 1 more
- Phactr2: (TS27, RNA in situ) PMID:22766235
- Phactr3: (TS28, northern) PMID:16974080; (TS28, RNA in situ) PMID:22766235; 1 more
- Phactr4: (TS23, RNA in situ) PMID:16602821; (TS28, RNA in situ) PMID:16602821; 1 more
- Phc1: (TS22, RNA in situ) PMID:14681479
- Phc2: (TS25, RNA in situ) PMID:15580621
- Phc3: (TS26, RNA in situ) PMID:16786585; (TS28, knock-in reporter) PMID:24194600
- Phf2 (PHD finger protein 2): (TS22, RNA in situ) PMID:14681479
- Phf21a: (TS27, RNA in situ) PMID:15618518
- Phf21b: (TS27, RNA in situ) PMID:15618518
- Phf24: (TS23, RNA in situ) PMID:16602821; (TS28, knock-in reporter) PMID:24194600; 1 more
- Phf3: (TS28, RNA in situ) PMID:16602821; (TS23, RNA in situ) PMID:16602821
- Phf8: (TS28, RT-PCR) PMID:16199551
- Phgdh: (TS22, RNA in situ) PMID:14681479
- Phip: (TS23, RNA in situ) PMID:16602821; (TS28, RNA in situ) PMID:16602821
- Phkg2 (phosphorylase kinase, gamma 2 (testis)): (TS28, knock-in reporter) PMID:24194600
- Phlpp2 (PH domain and leucine rich repeat protein phosphatase 2): (TS28, RNA in situ) PMID:15226823
- Phox2a: (TS27, RNA in situ) PMID:15618518
- Phpt1: (TS28, knock-in reporter) PMID:24194600
- Phyh: (TS22, RNA in situ) PMID:14681479
- Pi4k2a: (TS28, knock-in reporter) PMID:19581584; (TS22, RNA in situ) PMID:14681479
- Pi4ka: (TS28, knock-in reporter) PMID:24194600; (TS22, RNA in situ) PMID:14681479
- Pias1: (TS28, RT-PCR) PMID:10854042
- Pias3: (TS28, RT-PCR) PMID:10854042
- Pias4: (TS28, RT-PCR) PMID:10854042
- Pibf1: (TS28, knock-in reporter) PMID:24194600
- Pigh: (TS28, knock-in reporter) PMID:24194600
- Pigm: (TS28, knock-in reporter) PMID:24194600
- Pign: (TS23, RNA in situ) PMID:16602821; (TS28, RNA in situ) PMID:16602821
- Pigq: (TS28, knock-in reporter) PMID:24194600; (TS22, RNA in situ) PMID:14681479
- Pik3c2b: (TS22, RNA in situ) PMID:14681479
- Pik3ca: (TS22, RNA in situ) PMID:14681479
- Pik3r1: (TS28, RNA in situ) PMID:16602821; (TS23, RNA in situ) PMID:16602821
- Pik3r3: (TS22, RNA in situ) PMID:14681479
- Pik3r5: (TS28, RNA in situ) PMID:15226823
- Pink1: (TS28, knock-in reporter) PMID:24194600; (TS28, RNA in situ) PMID:20068297
- Pink1os: (TS28, RNA in situ) PMID:20068297
- Pip4k2c: (TS28, knock-in reporter) PMID:24194600; (TS26, RNA in situ) PMID:15018809
- Pip5k1a: (TS22, RNA in situ) PMID:14681479
- Pip5k1c: (TS28, knock-in reporter) PMID:24194600; (TS22, RNA in situ) PMID:14681479
- Pisd: (TS28, RNA in situ) PMID:16602821; (TS23, RNA in situ) PMID:16602821; 1 more
- Pitpnc1: (TS28, RNA in situ) PMID:16602821; (TS23, RNA in situ) PMID:16602821
- Pitpnm1 (phosphatidylinositol transfer protein, membrane-associated 1): (TS28, RNA in situ) PMID:16602821; (TS23, RNA in situ) PMID:16602821
- Pitpnm2: (TS28, RNA in situ) PMID:16602821; (TS23, RNA in situ) PMID:16602821
- Pitrm1: (TS28, RT-PCR) PMID:19877269; (TS23, RNA in situ) PMID:19877269
- Pitx3: (TS28, knock-in reporter) PMID:24194600
- Pkd1: (TS28, RNA in situ) PMID:15226823; (TS28, RNA in situ) PMID:16602821; 2 more
- Pkd2: (TS28, RNA in situ) PMID:16602821; (TS23, RNA in situ) PMID:16602821
- Pkia: (TS28, RT-PCR); (TS22, RNA in situ) PMID:14681479
- Pkib (protein kinase inhibitor beta, cAMP dependent, testis specific): (TS28, RT-PCR)
- Pklr: (TS22, RNA in situ) PMID:17626619
- Pkm (pyruvate kinase, muscle): (TS22, RNA in situ) PMID:17626619; (TS22, RNA in situ) PMID:14681479
- Pkn1: (TS28, knock-in reporter) PMID:24194600
- Pknox1: (TS22, RNA in situ) PMID:12466854; (TS28, RNase protection) PMID:10381567
- Pkp4: (TS28, knock-in reporter) PMID:24194600
- Pla2g12a: (TS22, RNA in situ) PMID:14681479
- Pla2g2c: (TS28, RT-PCR)
- Pla2g4c: (TS28, RNA in situ) PMID:16602821; (TS23, RNA in situ) PMID:16602821
- Pla2g4e: (TS22, RNA in situ) PMID:14681479
- Pla2g7: (TS22, RNA in situ) PMID:14681479
- Pla2r1: (TS23, RNA in situ) PMID:16602821; (TS28, RNA in situ) PMID:16602821
- Plac1: (TS24, RNA in situ) PMID:24014101; (TS22, RNA in situ) PMID:24014101
- Plagl1 (pleiomorphic adenoma gene-like 1): (TS21, RT-PCR) PMID:28560839; (TS28, RNA in situ) PMID:16602821; 6 more
- Plat: (TS28, northern) PMID:8801257; (TS25, RNA in situ) PMID:8801257; 3 more
- Plcb1: (TS28, RT-PCR); (TS22, RNA in situ) PMID:14681479
- Plcb3: (TS22, RNA in situ) PMID:14681479
- Plcb4: (TS22, RNA in situ) PMID:14681479; (TS28, knock-in reporter) PMID:24194600
- Plcd3: (TS28, western) PMID:21187285; (TS22, RNA in situ) PMID:14681479
- Plcg1: (TS28, RT-PCR); (TS23, RNA in situ) PMID:21267068
- Plcl2 (phospholipase C-like 2): (TS22, RNA in situ) PMID:14681479
- Plcxd2: (TS23, RNA in situ) PMID:16602821; (TS28, RNA in situ) PMID:16602821
- Pld1 (phospholipase D1): (TS22, RNA in situ) PMID:14681479
- Pld2 (phospholipase D2): (TS22, RNA in situ) PMID:14681479
- Pld3: (TS22, RNA in situ) PMID:14681479
- Pld4: (TS27, RT-PCR) PMID:21085684; (TS28, RT-PCR) PMID:21085684; 1 more
- Plekha3: (TS28, knock-in reporter) PMID:24194600
- Plekha8: (TS28, knock-in reporter) PMID:24194600
- Plekhb1: (TS23, RNA in situ) PMID:16602821; (TS28, RNA in situ) PMID:16602821
- Plin4: (TS28, knock-in reporter) PMID:24194600
- Plk3: (TS28, RNA in situ) PMID:16602821; (TS23, RNA in situ) PMID:16602821
- Plk4: (TS28, RT-PCR)
- Plk5: (TS28, RNA in situ) PMID:21245385; (TS28, western) PMID:21245385
- Plod1: (TS22, RNA in situ) PMID:14681479
- Plp1: (TS26, RT-PCR) PMID:18490449; (TS22, RNA in situ) PMID:14681479; 5 more
- Plp2: (TS23, RNA in situ) PMID:16602821; (TS28, RNA in situ) PMID:16602821
- Plpp1: (TS22, RNA in situ) PMID:14681479
- Plpp3: (TS28, knock-in reporter) PMID:24194600; (TS22, RNA in situ) PMID:14681479
- Plpp6: (TS28, knock-in reporter) PMID:24194600
- Plppr5: (TS27, western) PMID:35496908; (TS28, western) PMID:35496908; 1 more
- Plut: (TS28, RT-PCR) PMID:23040067
- Plxdc2: (TS23, knock-in reporter) PMID:17280871
- Plxna1: (TS23, RNA in situ) PMID:16602821; (TS28, RNA in situ) PMID:16602821; 1 more
- Plxna3: (TS22, RNA in situ) PMID:14681479; (TS23, RNA in situ) PMID:16602821; 1 more
- Plxnb1: (TS22, RNA in situ) PMID:14681479
- Plxnb2: (TS22, RNA in situ) PMID:14681479; (TS22, RNA in situ) PMID:21440680
- Plxnc1: (TS22, RNA in situ) PMID:14681479; (TS22, RNA in situ) PMID:17953485; 2 more
- Plxnd1 (plexin D1): (TS26, RNA in situ) PMID:12412018; (TS24, RNA in situ) PMID:12412018
- Pmaip1: (TS28, RT-PCR) PMID:24013501
- Pmel (premelanosome protein): (TS22, RNA in situ) PMID:14681479
- Pmepa1 (prostate transmembrane protein, androgen induced 1): (TS28, knock-in reporter) PMID:24194600
- Pml: (TS28, RT-PCR)
- Pmm1: (TS25, RNA in situ) PMID:16115222; (TS28, RNA in situ) PMID:16115222; 1 more
- Pmm2: (TS21, immunohistochemistry) PMID:16115222; (TS25, RNA in situ) PMID:16115222; 1 more
- Pmpcb: (TS28, knock-in reporter) PMID:24194600
- Pms1: (TS28, knock-in reporter) PMID:24194600
- Pms2 (PMS1 homolog2, mismatch repair system component): (TS28, RNA in situ) PMID:15226823
- Pnck: (TS22, RNA in situ) PMID:17953485; (TS22, RNA in situ) PMID:14681479
- Pnkd: (TS23, RNA in situ) PMID:16602821; (TS28, RNA in situ) PMID:16602821
- Pnkp: (TS28, western) PMID:26290337
- Pnn: (TS28, knock-in reporter) PMID:24194600
- Pnoc: (TS28, RNA in situ) PMID:16602821; (TS23, RNA in situ) PMID:16602821; 1 more
- Pnp: (TS22, RNA in situ) PMID:14681479
- Pnpla6: (TS27, RNA in situ) PMID:10640712
- Pnpo: (TS22, RNA in situ) PMID:14681479
- Pnrc1: (TS22, RNA in situ) PMID:14681479
- Podxl: (TS22, RNA in situ) PMID:14681479; (TS24, RNA in situ) PMID:15661640
- Podxl2: (TS26, RNA in situ) PMID:15953540; (TS28, knock-in reporter) PMID:24194600
- Pofut2: (TS22, RNA in situ) PMID:14681479; (TS22, RNA in situ) PMID:12466854
- Pofut3: (TS23, RNA in situ) PMID:16602821; (TS28, RNA in situ) PMID:16602821
- Poglut1: (TS27, western) PMID:21490058; (TS28, western) PMID:21490058
- Poglut2: (TS28, RT-PCR) PMID:11167020
- Pogz: (TS28, immunohistochemistry) PMID:31430754
- Pola2: (TS22, RNA in situ) PMID:14681479
- Pold1 (polymerase (DNA directed), delta 1, catalytic subunit): (TS22, RNA in situ) PMID:14681479
- Pold2: (TS28, knock-in reporter) PMID:24194600
- Pold3: (TS28, RNA in situ) PMID:16602821; (TS23, RNA in situ) PMID:16602821; 1 more
- Poldip3: (TS28, RNA in situ) PMID:15226823
- Pole3: (TS27, RNA in situ) PMID:15618518
- Polr1d: (TS22, RNA in situ) PMID:14681479
- Polr1e: (TS22, RNA in situ) PMID:14681479
- Polr1g: (TS28, knock-in reporter) PMID:24194600
- Polr2e: (TS22, RNA in situ) PMID:14681479
- Polr2h: (TS28, knock-in reporter) PMID:24194600
- Polr2l: (TS22, RNA in situ) PMID:14681479
- Polr3h: (TS22, RNA in situ) PMID:14681479
- Polr3k: (TS28, RNA in situ) PMID:15226823; (TS22, RNA in situ) PMID:14681479
- Pom121: (TS28, knock-in reporter) PMID:24194600
- Pomc: (TS21, RNA in situ) PMID:29316344; (TS25, RNA in situ) PMID:29316344
- Pon1: (TS28, RT-PCR)
- Pon2: (TS28, RT-PCR); (TS28, knock-in reporter) PMID:24194600
- Pon3: (TS28, RT-PCR)
- Popdc1: (TS28, knock-in reporter) PMID:24194600
- Popdc3: (TS28, knock-in reporter) PMID:24194600
- Por: (TS22, RNA in situ) PMID:14681479
- Porcn: (TS23, RNA in situ) PMID:21267068
- Postn: (TS21, immunohistochemistry) PMID:18040074
- Pou2af1: (TS28, RT-PCR)
- Pou2f1: (TS28, RT-PCR) PMID:19147497
- Pou3f1: (TS21, immunohistochemistry) PMID:35935334; (TS23, immunohistochemistry) PMID:35935334; 2 more
- Pou3f2: (TS28, RT-PCR) PMID:19147497; (TS28, immunohistochemistry) PMID:35935334; 1 more
- Pou3f3: (TS22, RNA in situ) PMID:14681479; (TS28, RT-PCR) PMID:19147497; 1 more
- Pou3f4: (TS23, RNA in situ) PMID:16602821; (TS27, RNA in situ) PMID:15618518; 1 more
- Pou4f1: (TS28, RNase protection) PMID:7904822
- Pou5f1: (TS28, RNA in situ) PMID:16602821; (TS23, RNA in situ) PMID:16602821
- Pou5f2: (TS27, RNA in situ) PMID:15618518
- Pou6f1: (TS23, RNA in situ) PMID:16602821; (TS28, RNA in situ) PMID:16602821
- Ppard (peroxisome proliferator activator receptor delta): (TS28, RT-PCR); (TS28, knock-in reporter)
- Ppargc1a: (TS27, western) PMID:31266022; (TS23, western) PMID:31266022; 2 more
- Ppfia1: (TS28, western) PMID:21618221; (TS28, RNA in situ) PMID:16602821; 1 more
- Ppfia2: (TS28, western) PMID:21618221
- Ppfia3: (TS28, western) PMID:21618221
- Ppfia4: (TS23, RNA in situ) PMID:16602821; (TS28, western) PMID:21618221; 1 more
- Ppfibp1: (TS28, RNA in situ) PMID:16602821; (TS23, RNA in situ) PMID:16602821
- Ppih: (TS23, RNA in situ) PMID:16602821; (TS28, RNA in situ) PMID:16602821
- Ppil1: (TS28, RNA in situ) PMID:15226823
- Ppm1e: (TS28, RNA in situ) PMID:16602821; (TS23, RNA in situ) PMID:16602821
- Ppm1f: (TS28, knock-in reporter); (TS28, RT-PCR)
- Ppm1g: (TS28, knock-in reporter); (TS28, RT-PCR)
- Ppm1n (protein phosphatase, Mg2+/Mn2+ dependent, 1N (putative)): (TS28, RNA in situ) PMID:16602821; (TS23, RNA in situ) PMID:16602821
- Ppox: (TS22, RNA in situ) PMID:14681479; (TS28, RT-PCR)
- Ppp1cc: (TS23, RNA in situ) PMID:16602821; (TS28, RNA in situ) PMID:16602821
- Ppp1r10: (TS28, RNA in situ) PMID:15226823
- Ppp1r11: (TS28, RNA in situ) PMID:16602821; (TS23, RNA in situ) PMID:16602821
- Ppp1r14b: (TS27, RNA in situ) PMID:15618518
- Ppp1r16b: (TS28, northern) PMID:12638124; (TS28, RNA in situ) PMID:16602821; 1 more
- Ppp1r17: (TS28, immunohistochemistry) PMID:34478631
- Ppp1r1b: (TS23, RNA in situ) PMID:16602821; (TS28, RNA in situ) PMID:16602821
- Ppp1r26: (TS28, knock-in reporter) PMID:24194600
- Ppp1r35: (TS28, knock-in reporter) PMID:24194600
- Ppp1r9b: (TS23, RNA in situ) PMID:16602821; (TS28, knock-in reporter) PMID:24194600; 1 more
- Ppp2cb: (TS28, RNA in situ) PMID:16602821; (TS28, knock-in reporter) PMID:24194600; 1 more
- Ppp2r1a: (TS22, RNA in situ) PMID:14681479
- Ppp2r2d (protein phosphatase 2, regulatory subunit B, delta): (TS28, RNA in situ) PMID:16602821; (TS23, RNA in situ) PMID:16602821
- Ppp2r5a: (TS28, RNA in situ) PMID:15095873
- Ppp2r5b: (TS28, RNA in situ) PMID:15095873
- Ppp2r5c: (TS28, RNA in situ) PMID:15095873; (TS28, RNA in situ) PMID:16602821; 1 more
- Ppp2r5d: (TS28, RNA in situ) PMID:15095873
- Ppp2r5e: (TS28, RNA in situ) PMID:15095873
- Ppp3ca: (TS23, RNA in situ) PMID:21267068
- Ppp4r1: (TS28, RNA in situ) PMID:16602821; (TS23, RNA in situ) PMID:16602821
- Ppp4r3b: (TS23, RNA in situ) PMID:16602821; (TS28, RNA in situ) PMID:16602821
- Ppp6c: (TS23, RNA in situ) PMID:16602821; (TS28, RNA in situ) PMID:16602821
- Ppp6r2 (protein phosphatase 6, regulatory subunit 2): (TS23, RNA in situ) PMID:16602821; (TS28, RNA in situ) PMID:16602821; 1 more
- Ppt1: (TS22, RNA in situ) PMID:14681479
- Ppt2: (TS28, knock-in reporter) PMID:24194600
- Pptc7: (TS28, knock-in reporter) PMID:24194600
- Pqbp1: (TS21, RNA in situ) PMID:16190883; (TS26, RNA in situ) PMID:16190883; 2 more
- Prc1: (TS22, RNA in situ) PMID:21440680; (TS22, RNA in situ) PMID:14681479
- Prdm8: (TS28, RNA in situ) PMID:15226823
- Prdx1: (TS22, RNA in situ) PMID:14681479
- Prdx2 (peroxiredoxin 2): (TS22, RNA in situ) PMID:14681479; (TS28, RT-PCR)
- Prdx3: (TS28, RT-PCR)
- Prdx5 (peroxiredoxin 5): (TS27, RNA in situ) PMID:15618518
- Preb: (TS27, RNA in situ) PMID:15618518
- Prelid2: (TS23, RNA in situ) PMID:19847657
- Prelp: (TS28, knock-in reporter) PMID:24194600

Structure: cerebellum
Identifier: EMAPA:17787
Parent terms: part of metencephalon alar plate
Child terms with annotated genes: cerebellum intraventricular portion (20); rest of cerebellum (632); cerebellum dorsal part (4); cerebellum lateral part (7); cerebellum layer (1321); cerebellum vermis (37); cerebellar hemisphere (12); cerebellum lobe (10); cerebellum white matter (159); cerebellum Purkinje cell cluster (45); cerebellum gray matter (922); cerebellum lobule (32); cerebellum fissure (1)
